Organism: Homo sapiens
Source: Enrichr library Elsevier Pathway Collection
Set type: genes taking part in a curated pathway
Resource: http://www.transgene.ru/disease-pathways/

Genes (14):
CLOCK, CRH, HCRT, HRH1, HTR1A, HTR2A, HTR2C, IL1B, MAOA, OPN4, PER3, PPARGC1A, TAC1, TSC22D3

Set: Proteins Involved in Sleep Initiation and Maintenance Disorders
